GO term: triglyceride mobilization
Species: Mus musculus
Database: Gene Ontology annotations
Description: The release of triglycerides, any triester of glycerol, from storage within cells or tissues, making them available for metabolism.
Identifier: GO:0006642
Synonyms: triacylglycerol mobilization
Parent terms: is a triglyceride metabolic process
Aspect: biological process
Evidence codes: IBA biological aspect of ancestor; IDA direct assay; IMP mutant phenotype; ISO sequence orthology

Genes annotated directly (6):
- Apob (apolipoprotein B): acts upstream of or within, IMP PMID:10893242 | involved in, IBA
- Slc27a5 (solute carrier family 27 (fatty acid transporter), member 5): acts upstream of or within, IMP PMID:16618416
- Sirt1 (sirtuin 1): involved in, IMP PMID:15175761
- Il6st (interleukin 6 signal transducer): involved in, ISO
- Apoc3 (apolipoprotein C-III): acts upstream of or within, IMP PMID:11551841; IMP PMID:8864964
- Lpin1 (lipin 1): involved in, IDA PMID:16950137
